Organism: Homo sapiens
Source: Enrichr library Reactome 2022
Set type: genes taking part in a curated pathway
Resource: https://reactome.org/download-data

Genes (12):
- NOTCH2 (notch receptor 2)
- GZMB (granzyme B)
- RBPJ (recombination signal binding protein for immunoglobulin kappa J region)
- MAML1 (mastermind like transcriptional coactivator 1)
- FCER2 (Fc epsilon receptor II)
- CREB1 (cAMP responsive element binding protein 1)
- EP300 (EP300 lysine acetyltransferase)
- MAMLD1 (mastermind like domain containing 1)
- MAML2 (mastermind like transcriptional coactivator 2)
- MAML3 (mastermind like transcriptional coactivator 3)
- HES5 (hes family bHLH transcription factor 5)
- GATD3 (glutamine amidotransferase class 1 domain containing 3)

Gene set: NOTCH2 Intracellular Domain Regulates Transcription R-HSA-2197563
